Organism: Drosophila melanogaster
Source: Alliance of Genome Resources curated wild-type expression

Genes expressed here (240):
- Acat2: (embryonic stage 14, RNA in situ); (embryonic stage 16, RNA in situ); 2 more
- Adh: (embryonic stage 16, RNA in situ); (embryonic stage 15, RNA in situ); 2 more
- Adhr: (embryonic stage 15, RNA in situ); (embryonic stage 13, RNA in situ); 2 more
- AhcyL2 (Adenosylhomocysteinase like 2): (embryonic stage 16, RNA in situ); (embryonic stage 15, RNA in situ); 2 more
- Aldh-III: (embryonic stage 15, RNA in situ); (embryonic stage 16, RNA in situ); 2 more
- alpha-Est10: (wandering third instar larval stage, in situ reporter)
- Amnionless: (embryonic stage 13, RNA in situ); (embryonic stage 16, RNA in situ); 3 more
- AMPdeam: (embryonic stage 15, RNA in situ); (embryonic stage 13, RNA in situ); 2 more
- Amph (Amphiphysin): (embryonic stage 14, RNA in situ); (embryonic stage 15, RNA in situ); 2 more
- AP-2alpha: (embryonic stage 16, RNA in situ); (embryonic stage 14, RNA in situ); 2 more
- AP-2mu: (embryonic stage 16, RNA in situ); (embryonic stage 15, RNA in situ); 2 more
- AP-2sigma: (embryonic stage 14, RNA in situ); (embryonic stage 13, RNA in situ); 2 more
- Arf6: (embryonic stage 15, RNA in situ); (embryonic stage 14, RNA in situ); 2 more
- Atg3: (embryonic stage 14, RNA in situ); (embryonic stage 15, RNA in situ); 2 more
- aux: (embryonic stage 15, RNA in situ); (embryonic stage 13, RNA in situ); 2 more
- Bacc: (wandering third instar larval stage, in situ reporter)
- beta4GalNAcTA: (embryonic stage 16, RNA in situ); (embryonic stage 14, RNA in situ); 2 more
- BI-1: (embryonic stage 14, RNA in situ); (embryonic stage 13, RNA in situ); 2 more
- bin3: (wandering third instar larval stage, in situ reporter)
- Btk: (third instar larval stage, RNA in situ) PMID:24335255
- CaBP1: (embryonic stage 15, RNA in situ); (embryonic stage 13, RNA in situ); 2 more
- CadN: (wandering third instar larval stage, in situ reporter)
- CAP (CAP): (embryonic stage 16, RNA in situ); (embryonic stage 15, RNA in situ); 2 more
- car (carnation): (embryonic stage 16, RNA in situ); (embryonic stage 14, RNA in situ); 2 more
- Cat: (embryonic stage 13, RNA in situ); (embryonic stage 15, RNA in situ); 2 more
- Catsup (Catecholamines up): (embryonic stage 15, RNA in situ); (embryonic stage 16, RNA in situ); 2 more
- cbt: (embryonic stage 14, RNA in situ); (embryonic stage 13, RNA in situ); 2 more
- Ccm3: (embryonic stage 16, RNA in situ); (embryonic stage 13, RNA in situ); 2 more
- ced-6: (embryonic stage 13, RNA in situ); (embryonic stage 15, RNA in situ); 2 more
- cer: (embryonic stage 15, RNA in situ) PMID:17409713; (embryonic stage 16, RNA in situ) PMID:17409713; 1 more
- CG10286: (wandering third instar larval stage, in situ reporter)
- CG10338: (embryonic stage 13, RNA in situ); (embryonic stage 15, RNA in situ); 2 more
- CG10345: (wandering third instar larval stage, RNA in situ) PMID:21948708; (third instar - uncleared gut stage, RNA in situ) PMID:21948708
- CG10413: (embryonic stage 15, RNA in situ); (embryonic stage 16, RNA in situ); 2 more
- CG11714: (embryonic stage 15, RNA in situ); (embryonic stage 14, RNA in situ); 2 more
- CG11857: (embryonic stage 14, RNA in situ); (embryonic stage 13, RNA in situ); 2 more
- CG13585: (embryonic stage 14, RNA in situ); (embryonic stage 13, RNA in situ); 2 more
- CG14253: (wandering third instar larval stage, in situ reporter)
- CG14767: (embryonic stage 13, RNA in situ); (embryonic stage 16, RNA in situ); 2 more
- CG15209: (embryonic stage 15, RNA in situ); (embryonic stage 14, RNA in situ); 2 more
- CG1637: (embryonic stage 13, RNA in situ); (embryonic stage 14, RNA in situ); 2 more
- CG16953: (embryonic stage 15, RNA in situ); (embryonic stage 14, RNA in situ); 2 more
- CG17032: (embryonic stage 15, RNA in situ); (embryonic stage 14, RNA in situ); 2 more
- CG17110: (embryonic stage 13, RNA in situ); (embryonic stage 14, RNA in situ); 2 more
- CG1827: (embryonic stage 16, RNA in situ); (embryonic stage 13, RNA in situ); 2 more
- CG2736: (wandering third instar larval stage, RNA in situ) PMID:21948708; (third instar - cleared gut stage, RNA in situ) PMID:21948708
- CG30344: (embryonic stage 16, RNA in situ); (embryonic stage 13, RNA in situ); 2 more
- CG30394: (embryonic stage 16, RNA in situ); (embryonic stage 13, RNA in situ); 2 more
- CG31145: (wandering third instar larval stage, in situ reporter)
- CG31741: (third instar - cleared gut stage, RNA in situ) PMID:21948708; (wandering third instar larval stage, RNA in situ) PMID:21948708
- CG31808: (embryonic stage 14, RNA in situ); (embryonic stage 15, RNA in situ); 2 more
- CG32170: (embryonic stage 16, RNA in situ); (embryonic stage 14, RNA in situ); 2 more
- CG3328: (embryonic stage 15, RNA in situ); (embryonic stage 13, RNA in situ); 2 more
- CG3625: (embryonic stage 14, RNA in situ); (embryonic stage 15, RNA in situ); 2 more
- CG3829: (third instar - cleared gut stage, RNA in situ) PMID:21948708
- CG40006: (third instar - cleared gut stage, RNA in situ) PMID:21948708; (third instar - partially cleared gut stage, RNA in situ) PMID:21948708; 1 more
- CG4041 (uncharacterized protein): (embryonic stage 16, RNA in situ); (embryonic stage 13, RNA in situ); 2 more
- CG4612: (wandering third instar larval stage, in situ reporter)
- CG46280: (embryonic stage 16, RNA in situ); (embryonic stage 13, RNA in situ); 2 more
- CG46385: (embryonic stage 13, RNA in situ); (embryonic stage 14, RNA in situ); 2 more
- CG5196: (embryonic stage 15, RNA in situ); (embryonic stage 16, RNA in situ); 2 more
- CG6607: (embryonic stage 16, RNA in situ); (embryonic stage 14, RNA in situ); 2 more
- CG6726 (uncharacterized protein): (embryonic stage 13, RNA in situ); (embryonic stage 15, RNA in situ); 2 more
- CG7227: (third instar - cleared gut stage, RNA in situ) PMID:21948708; (wandering third instar larval stage, RNA in situ) PMID:21948708
- CG8066: (embryonic stage 13, RNA in situ); (embryonic stage 16, RNA in situ); 2 more
- CG8839: (embryonic stage 13, RNA in situ); (embryonic stage 16, RNA in situ); 2 more
- CG9743: (embryonic stage 16, RNA in situ); (embryonic stage 14, RNA in situ); 2 more
- CG9953: (embryonic stage 14, RNA in situ); (embryonic stage 13, RNA in situ); 2 more
- CG9986: (embryonic stage 13, RNA in situ); (embryonic stage 16, RNA in situ); 2 more
- Chc: (third instar larval stage, RNA in situ) PMID:19577664; (embryonic stage 16, immunohistochemistry) PMID:19577664; 2 more
- cpo: (wandering third instar larval stage, in situ reporter)
- CR43276: (wandering third instar larval stage, in situ reporter)
- crb (crumbs): (third instar larval stage, immunohistochemistry) PMID:28306104
- crq: (third instar - cleared gut stage, RNA in situ) PMID:21948708; (wandering third instar larval stage, RNA in situ) PMID:21948708
- CtsL1: (embryonic stage 14, RNA in situ); (third instar larval stage, RNA in situ) PMID:7851441; 5 more
- Cubn: (larval stage, RNA in situ) PMID:23264686
- Cubn2 (Cubilin 2): (embryonic stage 13, RNA in situ); (embryonic stage 16, RNA in situ); 2 more
- Der-1: (embryonic stage 16, RNA in situ); (embryonic stage 15, RNA in situ); 2 more
- Dip-B: (embryonic stage 13, RNA in situ); (embryonic stage 14, RNA in situ); 2 more
- Dip-C: (embryonic stage 16, RNA in situ); (embryonic stage 15, RNA in situ); 2 more
- DnaJ-H: (wandering third instar larval stage, in situ reporter)
- dock: (larval stage, RNA in situ) PMID:24335255
- dpy (dumpy): (embryonic stage 16, RNA in situ); (embryonic stage 13, RNA in situ); 2 more
- dsb: (wandering third instar larval stage, RNA in situ) PMID:21948708; (third instar - cleared gut stage, RNA in situ) PMID:21948708
- E2f1: (wandering third instar larval stage, in situ reporter)
- ebd1: (embryonic stage 16, in situ reporter) PMID:21399610; (embryonic stage 16, immunohistochemistry) PMID:21399610; 3 more
- Egm (Enigma): (embryonic stage 15, RNA in situ); (embryonic stage 14, RNA in situ); 2 more
- Eip75B: (wandering third instar larval stage, in situ reporter)
- Eogt (EGF-domain O-GlcNAc transferase): (embryonic stage 16, RNA in situ); (embryonic stage 13, RNA in situ); 2 more
- Fer1HCH: (embryonic stage 16, RNA in situ); (embryonic stage 13, RNA in situ); 3 more
- Fer2LCH: (embryonic stage 16, RNA in situ); (embryonic stage 15, RNA in situ); 2 more
- Fkbp59: (embryonic stage 17, northern) PMID:10767531; (embryonic stage 14, northern) PMID:10767531; 3 more
- foxo: (embryonic stage 15, RNA in situ); (embryonic stage 13, RNA in situ); 2 more
- FucTA: (embryonic stage 15, RNA in situ); (embryonic stage 14, RNA in situ); 2 more
- fwe: (embryonic stage 13, RNA in situ); (embryonic stage 15, RNA in situ); 2 more
- fz: (wandering third instar larval stage, in situ reporter)
- GCS2alpha: (embryonic stage 15, RNA in situ); (embryonic stage 14, RNA in situ); 2 more
- Gfat2: (embryonic stage 13, RNA in situ); (embryonic stage 14, RNA in situ); 2 more
- GlcAT-P: (embryonic stage 16, RNA in situ); (embryonic stage 15, RNA in situ); 2 more
- Gp93 (Glycoprotein 93): (embryonic stage 14, RNA in situ); (embryonic stage 15, RNA in situ); 2 more
- Grip: (embryonic stage 14, RNA in situ); (embryonic stage 13, RNA in situ); 2 more
- Grp170: (embryonic stage 14, RNA in situ); (embryonic stage 13, RNA in situ); 2 more
- GstO2: (embryonic stage 15, RNA in situ); (embryonic stage 16, RNA in situ); 2 more
- GstS1: (embryonic stage 16, RNA in situ); (embryonic stage 13, RNA in situ); 2 more
- Hand: (second instar larval stage, in situ reporter) PMID:17511863; (second instar larval stage, in situ reporter) PMID:16455308; 6 more
- Hel89B: (embryonic stage 14, RNA in situ); (embryonic stage 13, RNA in situ); 2 more
- Herp (Homocysteine-induced endoplasmic reticulum protein): (wandering third instar larval stage, in situ reporter)
- Hexo2: (embryonic stage 15, RNA in situ); (embryonic stage 14, RNA in situ); 2 more
- hid: (wandering third instar larval stage, in situ reporter)
- Hmbs: (wandering third instar larval stage, in situ reporter)
- hng3: (wandering third instar larval stage, in situ reporter)
- Hr3: (prepupal stage P1, immunohistochemistry) PMID:9165123; (prepupal stage P2, immunohistochemistry) PMID:9165123
- Hr51: (wandering third instar larval stage, in situ reporter)
- htl: (embryonic stage 15, RNA in situ); (embryonic stage 13, RNA in situ); 2 more
- Idgf2: (larval stage, in situ reporter) PMID:28230183
- ifc: (embryonic stage 14, RNA in situ); (embryonic stage 13, RNA in situ); 2 more
- Ilk: (embryonic stage 13, RNA in situ); (embryonic stage 14, RNA in situ); 2 more
- iPLA2-VIA: (embryonic stage 14, RNA in situ); (embryonic stage 13, RNA in situ); 2 more
- ITP: (embryonic stage 13, RNA in situ); (embryonic stage 16, RNA in situ); 2 more
- js (jiangshi): (third instar larval stage, in situ reporter) PMID:35595239
- kirre: (embryonic stage, immunohistochemistry) PMID:18971929; (third instar larval stage, immuno EM) PMID:19515699; 6 more
- Klf15: (embryonic stage 13, RNA in situ); (embryonic stage 14, RNA in situ); 3 more
- kmr: (embryonic stage 13, RNA in situ); (embryonic stage 16, RNA in situ); 2 more
- l(1)G0196: (embryonic stage 13, RNA in situ); (embryonic stage 14, RNA in situ); 2 more
- l(2)37Cb: (embryonic stage 14, RNA in situ); (embryonic stage 16, RNA in situ); 2 more
- l(2)k09913: (embryonic stage 13, RNA in situ); (embryonic stage 15, RNA in situ); 2 more
- l(3)05822: (embryonic stage 14, RNA in situ); (embryonic stage 13, RNA in situ); 2 more
- lama (lamina ancestor): (embryonic stage 16, RNA in situ); (embryonic stage 14, RNA in situ); 2 more
- lncRNA:roX1 (long non-coding RNA on the X 1): (third instar larval stage, RNA in situ) PMID:9038336
- LpR1: (larval stage, immunohistochemistry) PMID:19557185
- LpR2: (larval stage, immunohistochemistry) PMID:19557185
- Mad: (embryonic stage 16, RNA in situ); (embryonic stage 13, RNA in situ); 2 more
- Manf: (embryonic stage 13, RNA in situ) PMID:19164766; (embryonic stage 13, RNA in situ); 8 more
- Mcad: (embryonic stage 15, RNA in situ); (embryonic stage 16, RNA in situ); 2 more
- Meltrin: (wandering third instar larval stage, in situ reporter)
- Men-b: (wandering third instar larval stage, in situ reporter)
- mew: (embryonic stage 13, RNA in situ); (embryonic stage 14, RNA in situ); 2 more
- Mgat2: (embryonic stage 16, RNA in situ); (embryonic stage 14, RNA in situ); 2 more
- Mlf: (embryonic stage 14, RNA in situ); (embryonic stage 16, RNA in situ); 2 more
- Mpv17: (embryonic stage 14, RNA in situ); (embryonic stage 15, RNA in situ); 2 more
- MTF-1: (embryonic stage 14, RNA in situ); (embryonic stage 16, RNA in situ); 2 more
- Nak: (embryonic stage 14, RNA in situ); (embryonic stage 16, RNA in situ); 3 more
- Nap1: (wandering third instar larval stage, in situ reporter)
- nebu: (embryonic stage 13, RNA in situ); (embryonic stage 14, RNA in situ); 2 more
- nemy: (embryonic stage 15, RNA in situ); (embryonic stage 13, RNA in situ); 2 more
- Nhe2: (embryonic stage 13, RNA in situ); (embryonic stage 15, RNA in situ); 2 more
- ninaD: (wandering third instar larval stage, RNA in situ) PMID:21948708; (third instar - cleared gut stage, RNA in situ) PMID:21948708
- Nnf1a: (wandering third instar larval stage, in situ reporter)
- nrv1: (embryonic stage, western) PMID:7540667
- nrv2: (embryonic stage, western) PMID:7540667
- obst-H: (embryonic stage 14, RNA in situ); (embryonic stage 16, RNA in situ); 2 more
- odd: (late embryonic stage, RNA in situ) PMID:8878683; (embryonic stage 11, immunohistochemistry) PMID:10960790; 6 more
- P58IPK: (embryonic stage 14, RNA in situ); (embryonic stage 16, RNA in situ); 2 more
- P5cr: (embryonic stage 13, RNA in situ); (embryonic stage 15, RNA in situ); 2 more
- Past1: (embryonic stage 16, RNA in situ); (embryonic stage 15, RNA in situ); 2 more
- pes: (third instar - cleared gut stage, RNA in situ) PMID:21948708; (wandering third instar larval stage, RNA in situ) PMID:21948708
- Pgant3: (embryonic stage 16, RNA in situ); (embryonic stage 15, RNA in situ); 2 more
- pinta: (embryonic stage 14, RNA in situ); (embryonic stage 15, RNA in situ); 2 more
- PLCXD: (embryonic stage 13, RNA in situ); (embryonic stage 16, RNA in situ); 2 more
- pros: (embryonic stage 16, in situ reporter) PMID:24335255; (embryonic stage 17(i), in situ reporter) PMID:24335255; 11 more
- Prx4: (embryonic stage 15, RNA in situ); (embryonic stage 13, RNA in situ); 2 more
- ps: (embryonic stage 15, RNA in situ); (embryonic stage 13, RNA in situ); 2 more
- Pxn: (embryonic stage 15, RNA in situ); (embryonic stage 16, RNA in situ); 2 more
- pyd: (embryonic stage 14, RNA in situ); (embryonic stage 15, RNA in situ); 2 more
- Rab11: (third instar larval stage, immunohistochemistry) PMID:19039786
- Rab19 (Rab19): (embryonic stage 15, RNA in situ); (embryonic stage 16, RNA in situ); 2 more
- Rab5: (embryonic stage 16, RNA in situ); (embryonic stage 15, RNA in situ); 2 more
- RapGAP1: (embryonic stage 14, RNA in situ); (embryonic stage 13, RNA in situ); 2 more
- Rbsn-5: (embryonic stage 16, RNA in situ); (embryonic stage 15, RNA in situ); 2 more
- rdog: (wandering third instar larval stage, in situ reporter)
- Rgk1: (embryonic stage 15, RNA in situ); (embryonic stage 16, RNA in situ); 2 more
- Rho1: (wandering third instar larval stage, in situ reporter)
- RhoGDI (RhoGDI): (embryonic stage 15, RNA in situ); (embryonic stage 13, RNA in situ); 2 more
- Rme-8: (embryonic stage 16, RNA in situ); (embryonic stage 13, RNA in situ); 2 more
- Rop: (embryonic stage 15, RNA in situ); (embryonic stage 16, RNA in situ); 2 more
- rudhira: (third instar larval stage, immunohistochemistry) PMID:18060846
- sals: (embryonic stage 16, RNA in situ); (embryonic stage 13, RNA in situ); 2 more
- santa-maria (scavenger receptor acting in neural tissue and majority of rhodopsin is absent): (third instar - cleared gut stage, RNA in situ) PMID:21948708
- SCCRO: (embryonic stage 15, RNA in situ); (embryonic stage 13, RNA in situ); 2 more
- scf (supercoiling factor): (embryonic stage 13, RNA in situ); (embryonic stage 15, RNA in situ); 2 more
- scramb1 (scramblase 1): (embryonic stage 14, RNA in situ); (embryonic stage 13, RNA in situ); 3 more
- scramb2: (embryonic stage 15, RNA in situ); (embryonic stage 14, RNA in situ); 2 more
- Sec5: (embryonic stage 13, RNA in situ); (embryonic stage 14, RNA in situ); 2 more
- Sec6: (embryonic stage 14, RNA in situ); (embryonic stage 13, RNA in situ); 2 more
- sel: (embryonic stage 15, RNA in situ); (embryonic stage 14, RNA in situ); 2 more
- shep: (embryonic stage 15, RNA in situ); (embryonic stage 14, RNA in situ); 2 more
- shg: (embryonic stage 15, RNA in situ); (embryonic stage 16, RNA in situ); 2 more
- shv: (embryonic stage 16, RNA in situ); (embryonic stage 15, RNA in situ); 2 more
- Sirt1: (wandering third instar larval stage, in situ reporter)
- slbo: (wandering third instar larval stage, in situ reporter)
- Snap29: (embryonic stage 13, RNA in situ); (embryonic stage 15, RNA in situ); 2 more
- Snmp1: (wandering third instar larval stage, RNA in situ) PMID:21948708; (third instar - cleared gut stage, RNA in situ) PMID:21948708
- sns: (embryonic stage 16, in situ reporter) PMID:19515699; (embryonic stage, immunohistochemistry) PMID:18971929; 18 more
- Snx1: (embryonic stage 14, RNA in situ); (embryonic stage 15, RNA in situ); 2 more
- Snx6: (embryonic stage 15, RNA in situ); (embryonic stage 16, RNA in situ); 2 more
- spir: (wandering third instar larval stage, in situ reporter)
- Spn55B: (embryonic stage 13, RNA in situ); (embryonic stage 14, RNA in situ); 2 more
- Spn88Ea: (embryonic stage 15, RNA in situ); (embryonic stage 14, RNA in situ); 2 more
- spri: (wandering third instar larval stage, in situ reporter)
- Src42A: (third instar larval stage, RNA in situ) PMID:24335255
- Src64B: (third instar larval stage, RNA in situ) PMID:24335255
- srp: (larval stage, in situ reporter) PMID:23445342; (embryonic stage 16, RNA in situ); 3 more
- Sugb (Sugar baby): (embryonic stage 13, RNA in situ); (embryonic stage 16, RNA in situ); 2 more
- Swim: (embryonic stage 15, RNA in situ); (embryonic stage 13, RNA in situ); 2 more
- swm (second mitotic wave missing): (third instar larval stage, RNA in situ) PMID:18245841
- Syn1: (embryonic stage 16, RNA in situ); (embryonic stage 15, RNA in situ); 2 more
- Syx17 (Syntaxin 17): (embryonic stage 16, RNA in situ); (embryonic stage 14, RNA in situ); 2 more
- Syx18: (embryonic stage 15, RNA in situ); (embryonic stage 16, RNA in situ); 2 more
- Syx1A: (embryonic stage, RNA in situ) PMID:7834751; (embryonic stage, in situ reporter) PMID:7834751; 1 more
- Tailor: (embryonic stage 14, RNA in situ); (embryonic stage 13, RNA in situ); 2 more
- Tom7: (wandering third instar larval stage, in situ reporter)
- Traf-like: (embryonic stage 15, RNA in situ); (embryonic stage 14, RNA in situ); 2 more
- TSG101: (embryonic stage 14, RNA in situ); (embryonic stage 16, RNA in situ); 2 more
- Tsp2A: (embryonic stage 13, RNA in situ); (embryonic stage 15, RNA in situ); 2 more
- Tsp42Ej: (embryonic stage 15, RNA in situ); (embryonic stage 16, RNA in situ); 2 more
- Tsp42El: (embryonic stage 14, RNA in situ); (embryonic stage 15, RNA in situ); 2 more
- twr: (embryonic stage 13, RNA in situ); (embryonic stage 14, RNA in situ); 2 more
- Ufd1: (embryonic stage 14, RNA in situ); (embryonic stage 15, RNA in situ); 2 more
- Ugt36A1: (larval stage, in situ reporter) PMID:23445342
- Usf (Usf): (embryonic stage 15, RNA in situ); (embryonic stage 14, RNA in situ); 2 more
- ush: (embryonic stage 16, RNA in situ); (embryonic stage 15, RNA in situ); 2 more
- Uvrag: (embryonic stage 16, RNA in situ); (embryonic stage 15, RNA in situ); 2 more
- Vav: (embryonic stage 14, RNA in situ); (embryonic stage 15, RNA in situ); 2 more
- Vha100-1: (embryonic stage 14, RNA in situ); (embryonic stage 15, RNA in situ); 2 more
- Vha36-1: (embryonic stage 16, RNA in situ); (embryonic stage 13, RNA in situ); 2 more
- Vha44: (embryonic stage 13, RNA in situ); (embryonic stage 15, RNA in situ); 2 more
- Vha55: (embryonic stage 13, RNA in situ); (embryonic stage 16, RNA in situ); 2 more
- Vha68-2: (embryonic stage 16, RNA in situ); (embryonic stage 14, RNA in situ); 2 more
- VhaAC39-1: (embryonic stage 13, RNA in situ); (embryonic stage 16, RNA in situ); 2 more
- VhaM9.7-b: (embryonic stage 13, RNA in situ); (embryonic stage 14, RNA in situ); 2 more
- VhaSFD: (embryonic stage 14, RNA in situ); (embryonic stage 15, RNA in situ); 2 more
- Vps29: (embryonic stage 15, RNA in situ); (embryonic stage 14, RNA in situ); 2 more
- Vps35: (embryonic stage 15, RNA in situ); (embryonic stage 13, RNA in situ); 2 more
- Vps8: (larval stage, in situ reporter) PMID:27253064; (prepupal stage, in situ reporter) PMID:27253064; 1 more
- vsg (visgun): (embryonic stage 15, RNA in situ); (embryonic stage 13, RNA in situ); 2 more
- Wdfy2: (embryonic stage 15, RNA in situ); (embryonic stage 14, RNA in situ); 2 more
- Wdr62: (embryonic stage 13, RNA in situ); (embryonic stage 16, RNA in situ); 2 more
- wkd: (embryonic stage 14, RNA in situ); (embryonic stage 13, RNA in situ); 2 more
- wun: (wandering third instar larval stage, in situ reporter)
- yuri: (embryonic stage 14, RNA in situ); (embryonic stage 13, RNA in situ); 2 more

Structure: embryonic/larval garland cell
Binucleate garland cell of the embryo or larva.
Identifier: FBbt:00001693
Synonyms: larval garland cell; larval wreath cell
Parent terms: is a garland cell; is a head mesoderm derivative; part of embryonic/larval garland organ
